GO0048872 homeostasis of number of cells
Homo sapiens, miEAA, miRWalk GO mature

microRNAs (17):
- hsa-let-7b-5p
- hsa-miR-98-5p
- hsa-let-7c-5p
- hsa-miR-708-3p
- hsa-let-7a-5p
- hsa-miR-151a-5p
- hsa-let-7f-5p
- hsa-miR-16-5p
- hsa-miR-93-5p
- hsa-miR-191-5p
- hsa-miR-19b-3p
- hsa-miR-335-5p
- hsa-miR-130b-3p
- hsa-let-7d-5p
- hsa-let-7e-5p
- hsa-miR-28-5p
- hsa-miR-1226-3p
